# Intervertebral Disc Displacement

Organism: Homo sapiens
Source: Harmonizome dataset HuGE Navigator Gene-Phenotype Associations
Set type: phenotype
Association: gene-phenotype associations by automated GWAS curation
Measurement: genetic association by text-mining

Genes (21):
- NOS2 (nitric oxide synthase 2)
- TNF (tumor necrosis factor)
- THBS2 (thrombospondin 2)
- CASP9 (caspase 9)
- COL11A1 (collagen type XI alpha 1 chain)
- HLA-DQB1 (major histocompatibility complex, class II, DQ beta 1)
- IL1A (interleukin 1 alpha)
- FASLG (Fas ligand)
- HLA-DRB1 (major histocompatibility complex, class II, DR beta 1)
- MMP1 (matrix metallopeptidase 1)
- HIF1A (hypoxia inducible factor 1 subunit alpha)
- MMP9 (matrix metallopeptidase 9)
- NOS3 (nitric oxide synthase 3)
- IL1B (interleukin 1 beta)
- ASPN (asporin)
- OPRM1 (opioid receptor mu 1)
- GDF5 (growth differentiation factor 5)
- VEGFA (vascular endothelial growth factor A)
- FAS (Fas cell surface death receptor)
- COMT (catechol-O-methyltransferase)
- KIAA1217 (KIAA1217)
